Organism: Homo sapiens
Source: MSigDB C2, Enrichment Map gene sets

Genes (16):
SOS1, MAP2K1, PLCG1, JUN, MAPK8, CSNK2A1, FOS, RAF1, MAPK3, EPOR, HRAS, SHC1, GRB2, PTPN6, EPO, STAT5B

Pathway: BIOCARTA_EPO_PATHWAY
